arhgap21
Homo sapiens, Harmonizome dataset GeneRIF Biological Term Annotations

Rho GTPase activating protein 21. ARHGAP21 functions preferentially as a GTPase-activating protein (GAP) for CDC42 (MIM 116952) and regulates the ARP2/3 complex (MIM 604221) and F-actin dynamics at the Golgi through control of CDC42 activity (Dubois et al., 2005 [PubMed 15793564]).[supplied by OMIM, Mar 2008] (NCBI Entrez Gene Database, 57584)

Set type: biological term
Association: gene-biological term associations from literature-supported statements describing functions of genes
Measurement: association by literature curation

Genes (7):
AGTR1 CDC42 PTK2 ARHGAP1 ARHGAP21 SUMO2 TUBA1B
